Organism: Homo sapiens
Source: miEAA, NPInter mature

microRNAs (16):
- hsa-miR-125b-1-3p
- hsa-miR-93-3p
- hsa-miR-4319
- hsa-miR-361-3p
- hsa-miR-3179
- hsa-miR-3144-3p
- hsa-miR-5195-3p
- hsa-miR-125a-3p
- hsa-miR-302b-3p
- hsa-miR-520c-3p
- hsa-miR-25-3p
- hsa-miR-513b-5p
- hsa-miR-9-3p
- hsa-miR-373-3p
- hsa-miR-92a-2-5p
- hsa-miR-298

microRNA set: DCTN1
